bundle of his cell to purkinje myocyte communication
Homo sapiens, Harmonizome dataset GO Biological Process Annotations

The process that mediates interactions between a bundle of His cell and its surroundings that contributes to the process of the bundle of His cell communicating with a Purkinje myocyte in cardiac conduction. Encompasses interactions such as signaling or attachment between one cell and another cell, between a cell and an extracellular matrix, or between a cell and any other aspect of its environment. (Gene Ontology, GO_0086069)

Link: http://amigo.geneontology.org/amigo/term/GO:0086069
Set type: biological process
Association: gene-biological process associations from curated gene annotations
Measurement: association by literature curation

Genes (1):
GJA5
